GO term: chloride channel activity
Species: Macaca mulatta
Database: Gene Ontology annotations
Description: Enables the energy-independent facilitated diffusion of a chloride ion through a transmembrane aqueous pore or channel.
Identifier: GO:0005254
Parent terms: is a monoatomic anion channel activity; is a chloride transmembrane transporter activity
Child terms with annotated genes: intracellularly calcium-gated chloride channel activity (17); voltage-gated chloride channel activity (11); intracellularly ATP-gated chloride channel activity (1); extracellularly glutamate-gated chloride channel activity (1); extracellularly glycine-gated chloride channel activity (5); GABA-gated chloride ion channel activity (15); glycine-gated chloride ion channel activity (2); pH-gated chloride channel activity (2); volume-sensitive chloride channel activity (4)
Aspect: molecular function
Evidence codes: IBA biological aspect of ancestor; IEA electronic annotation; ISS sequence or structural similarity

Genes annotated directly (8):
- BEST3 (bestrophin 3): enables, IEA; IBA
- CLIC4 (chloride intracellular channel 4): enables, IBA
- CFTR (CF transmembrane conductance regulator): enables, IEA; ISS
- GABRB2 (gamma-aminobutyric acid type A receptor subunit beta2): enables, IEA; ISS
- BSND (barttin CLCNK type accessory subunit beta): contributes to, IEA
- BEST1 (bestrophin 1): enables, IEA; IBA | contributes to, IEA
- CLIC2 (chloride intracellular channel 2): enables, IEA; IBA
- CLCN4 (chloride voltage-gated channel 4): enables, IEA; IBA

Genes annotated directly: enables, IEA (32):
- ANO1 (anoctamin 1)
- ANO10 (anoctamin 10)
- ANO3 (anoctamin 3)
- ANO4 (anoctamin 4)
- ANO5 (anoctamin 5)
- ANO6 (anoctamin 6)
- ANO7 (anoctamin 7)
- ANO8 (anoctamin 8)
- CHGB (chromogranin B)
- CLCA1 (chloride channel accessory 1)
- CLCA2 (chloride channel accessory 2)
- CLCA4 (chloride channel accessory 4)
- CLCN3 (chloride voltage-gated channel 3)
- CLCN5 (chloride voltage-gated channel 5)
- CLCN6 (chloride voltage-gated channel 6)
- CLCNKB (chloride voltage-gated channel Kb)
- GABRB3 (gamma-aminobutyric acid type A receptor subunit beta3)
- GABRG2 (gamma-aminobutyric acid type A receptor subunit gamma2)
- LOC100425888
- LOC703259
- LOC715292 (calcium-activated chloride channel regulator 1-like)
- OCA2 (OCA2 melanosomal transmembrane protein)
- SLC17A7 (solute carrier family 17 member 7)
- SLC1A4 (solute carrier family 1 member 4)
- SLC26A11 (solute carrier family 26 member 11)
- SLC26A7 (solute carrier family 26 member 7)
- SLC26A8 (solute carrier family 26 member 8)
- SLC26A9 (solute carrier family 26 member 9)
- TTYH1 (tweety family member 1)
- TTYH2 (tweety family member 2)
- TTYH3 (tweety family member 3)
- VWF (von Willebrand factor)

Genes annotated directly: enables, IBA; IEA (8):
- CLCC1 (chloride channel CLIC like 1)
- BEST2 (bestrophin 2)
- CLIC6 (chloride intracellular channel 6)
- CLIC1 (chloride intracellular channel 1)
- CLIC3 (chloride intracellular channel 3)
- MFSD8 (major facilitator superfamily domain containing 8)
- BEST4 (bestrophin 4)
- CLCN7 (chloride voltage-gated channel 7)

Further genes annotated to more specific terms (22):
- GLRA3 (glycine receptor alpha 3)
- GABRR2 (gamma-aminobutyric acid type A receptor subunit rho2)
- GABRA5 (gamma-aminobutyric acid type A receptor subunit alpha5)
- GABRA2 (gamma-aminobutyric acid type A receptor subunit alpha2)
- GABRA1 (gamma-aminobutyric acid type A receptor subunit alpha1)
- GABRQ (gamma-aminobutyric acid type A receptor subunit theta)
- GABRE (gamma-aminobutyric acid type A receptor subunit epsilon)
- GABRR1 (gamma-aminobutyric acid type A receptor subunit rho1)
- GLRA2 (glycine receptor alpha 2)
- GLRA1 (glycine receptor alpha 1)
- TMC4 (transmembrane channel like 4)
- GABRP (gamma-aminobutyric acid type A receptor subunit pi)
- GABRA3 (gamma-aminobutyric acid type A receptor subunit alpha3)
- CLCN1 (chloride voltage-gated channel 1)
- GABRD (gamma-aminobutyric acid type A receptor subunit delta)
- PACC1 (proton activated chloride channel 1)
- GLRB (glycine receptor beta)
- GABRR3 (gamma-aminobutyric acid type A receptor subunit rho3)
- CLCN2 (chloride voltage-gated channel 2)
- AQP6 (aquaporin 6)
- GABRB1 (gamma-aminobutyric acid type A receptor subunit beta1)
- GLRA4 (glycine receptor alpha 4)
